Organism: Danio rerio
Source: Gene Ontology annotations
Aspect: biological process
Evidence codes: IBA biological aspect of ancestor; IEA electronic annotation

Genes annotated directly (2):
- tecrb (trans-2,3-enoyl-CoA reductase b): involved in, IBA
- tecrl2a (trans-2,3-enoyl-CoA reductase-like 2a): involved in, IBA

Genes annotated directly: involved in, IEA (17):
smpd5, acer2, cers1, cers2b, sptssb, sptssa, gba1, sftpba, asah2, cers3b, acer3, cers4b, smpd2a, smpd2b, cers6, sftpbb, psap

Further genes annotated to more specific terms (45):
- tlcd3ba (TLC domain containing 3Ba)
- b4galt5 (beta-1,4-galactosyltransferase 5)
- smpdl3a (sphingomyelin phosphodiesterase acid like 3A)
- ormdl1
- sgpp1b (sphingosine-1-phosphate phosphatase 1b)
- fa2h (fatty acid 2-hydroxylase)
- elovl8b (ELOVL fatty acid elongase 8b)
- neu3.3 (sialidase 3 (membrane sialidase), tandem duplicate 3)
- st6galnac5a (ST6 (alpha-N-acetyl-neuraminyl-2,3-beta-galactosyl-1,3)-N-acetylgalactosaminide alpha-2,6-sialyltransferase 5a)
- b3gnt5a (UDP-GlcNAc:betaGal beta-1,3-N-acetylglucosaminyltransferase 5a)
- neu3.5 (sialidase 3 (membrane sialidase), tandem duplicate 5)
- gal3st1b (galactose-3-O-sulfotransferase 1b)
- smpd4 (sphingomyelin phosphodiesterase 4)
- sgms2a (sphingomyelin synthase 2a)
- cers3a (ceramide synthase 3a)
- sgpl1 (sphingosine-1-phosphate lyase 1)
- sphk2 (sphingosine kinase 2)
- samd8a (sterile alpha motif domain containing 8a)
- cerk (ceramide kinase)
- ormdl3
- degs2
- b3gnt5b (UDP-GlcNAc:betaGal beta-1,3-N-acetylglucosaminyltransferase 5b)
- samd8b (sterile alpha motif domain containing 8b)
- st6galnac5b (ST6 (alpha-N-acetyl-neuraminyl-2,3-beta-galactosyl-1,3)-N-acetylgalactosaminide alpha-2,6-sialyltransferase 5b)
- aldh5a1 (aldehyde dehydrogenase 5 family, member A1 (succinate-semialdehyde dehydrogenase))
- hacd4 (3-hydroxyacyl-CoA dehydratase 4)
- galcb (galactosylceramidase b)
- hacd3 (3-hydroxyacyl-CoA dehydratase 3)
- st3gal1l (ST3 beta-galactoside alpha-2,3-sialyltransferase 1, like)
- smpd1 (sphingomyelin phosphodiesterase 1)
- smpdl3b (sphingomyelin phosphodiesterase acid like 3B)
- kdsr (3-ketodihydrosphingosine reductase)
- sgpp1a (sphingosine-1-phosphate phosphatase 1a)
- neu4 (sialidase 4)
- agk (acylglycerol kinase)
- gba2 (glucosylceramidase beta 2)
- cers4a (ceramide synthase 4a)
- neu3.1 (sialidase 3 (membrane sialidase), tandem duplicate 1)
- hacd1 (3-hydroxyacyl-CoA dehydratase 1)
- gla (galactosidase, alpha)
- elovl6 (ELOVL fatty acid elongase 6)
- b4galnt1b (beta-1,4-N-acetyl-galactosaminyltransferase 1b)
- elovl1b (ELOVL fatty acid elongase 1b)
- st3gal2 (ST3 beta-galactoside alpha-2,3-sialyltransferase 2)
- galca (galactosylceramidase a)

GO term: sphingolipid metabolic process
The chemical reactions and pathways involving sphingolipids, any of a class of lipids containing the long-chain amine diol sphingosine or a closely related base (a sphingoid).
Identifier: GO:0006665
Synonyms: sphingolipid metabolism
Parent terms: is a lipid metabolic process
Child terms with annotated genes: ceramide metabolic process (43); sphingomyelin metabolic process (9); glycosphingolipid metabolic process (18); sphingolipid biosynthetic process (40); sphingolipid catabolic process (16); sphingoid metabolic process (8)
